Organism: Rattus norvegicus
Source: miEAA, GO Annotations indirect mature

microRNAs (1):
rno-miR-30e-5p

microRNA set: desensitization of G protein-coupled receptor signaling pathway by arrestin (GO:0002032)
